NAD-299
Homo sapiens, Probes & Drugs

Targets (11):
- ADRA1A (adrenoceptor alpha 1A): biochemical pActivity 6.59
- ADRA2C (adrenoceptor alpha 2C): biochemical pActivity 6.0
- ADRB2 (adrenoceptor beta 2): biochemical pActivity 6.47
- CHRM2 (cholinergic receptor muscarinic 2): biochemical pActivity 6.0
- DRD1 (dopamine receptor D1): biochemical pActivity 6.0
- DRD2 (dopamine receptor D2): biochemical pActivity 6.0
- DRD3 (dopamine receptor D3): biochemical pActivity 6.0
- GAL (galanin and GMAP prepropeptide): biochemical pActivity 5.59
- HTR1A (5-hydroxytryptamine receptor 1A): biochemical pActivity 9.22
- HTR1B (5-hydroxytryptamine receptor 1B): biochemical pActivity 6.0
- HTR7 (5-hydroxytryptamine receptor 7): biochemical pActivity 5.72
